Relations of Homo sapiens VPS8 in curated interaction databases, through Pathway Commons

VPS8 interacts with ALDH3A2 (IntAct/BioGRID) [PMID 26186194, 28514442, 33961781]; ANKFY1 (BioGRID) [PMID 34079125]; APEX1 (BioGRID) [PMID 28986522]; ATG9A (BioGRID) [PMID 34369648]; AVPR2 (BioGRID) [PMID 33961781]; BTNL9 (BioGRID) [PMID 33961781]; C19orf38 (BioGRID) [PMID 33961781]; C3orf18 (BioGRID) [PMID 33961781]; C5AR1 (BioGRID) [PMID 33961781]; COMTD1 (BioGRID) [PMID 33961781]; CYB5B (BioGRID) [PMID 33961781]; DISC1 (IntAct) [PMID 31413325]; EDNRB (IntAct/BioGRID) [PMID 28514442, 33961781]; EFNB1 (BioGRID) [PMID 33961781]; FAXC (BioGRID) [PMID 33961781]; FPR1 (BioGRID) [PMID 33961781]; FZD10 (IntAct/BioGRID) [PMID 28514442, 33961781]; GCGR (BioGRID) [PMID 33961781]; GPR17 (BioGRID) [PMID 33961781]; GPR45 (BioGRID) [PMID 33961781]; GYPA (BioGRID) [PMID 33961781]; H2AC18 (BioGRID) [PMID 35271311]; H2AC19 (BioGRID) [PMID 35271311]; H2BC5 (BioGRID) [PMID 35271311]; HCST (BioGRID) [PMID 33961781].
VPS8 interacts with ITPRIP (BioGRID) [PMID 35271311]; KIF14 (BioGRID) [PMID 31586073]; KIF2B (IntAct/BioGRID) [PMID 28514442, 33961781]; KIR2DL4 (BioGRID) [PMID 33961781]; LAMP2 (BioGRID) [PMID 34079125]; LAMTOR1 (BioGRID) [PMID 34079125]; MLNR (BioGRID) [PMID 33961781]; NTRK1 (BioGRID) [PMID 25921289]; OCLN (BioGRID) [PMID 34079125]; P2RY6 (IntAct/BioGRID) [PMID 30833792]; PNKD (IntAct/BioGRID) [PMID 26186194, 28514442]; PRMT1 (BioGRID) [PMID 35271311]; PTGER3 (IntAct/BioGRID) [PMID 26186194, 28514442]; RAB11A (BioGRID) [PMID 34079125, 37232246]; RAB25 (BioGRID) [PMID 37232246]; RAB4A (BioGRID) [PMID 34079125, 37232246]; RAB5A (IntAct/BioGRID) [PMID 29568061, 34079125]; RAB5C (IntAct/BioGRID) [PMID 25266290, 34079125]; RAB7A (BioGRID) [PMID 34432599]; RAB9A (BioGRID) [PMID 34079125]; RUSF1 (BioGRID) [PMID 33961781]; SIGLECL1 (IntAct/BioGRID) [PMID 28514442, 33961781]; SMAD9 (IntAct/BioGRID/HPRD) [PMID 15231748]; SPG11 (IntAct); STX7 (BioGRID) [PMID 34079125].
VPS8 interacts with SUB1 (BioGRID) [PMID 35271311]; TGFBRAP1 (IntAct/BioGRID) [PMID 25266290, 26463206, 33961781, 35271311, 35831314]; TGOLN2 (IntAct/BioGRID) [PMID 29568061]; TRIM67 (BioGRID) [PMID 36215168]; TTK (BioGRID) [PMID 35271311]; UNC93B1 (IntAct/BioGRID) [PMID 30833792]; UXS1 (IntAct/BioGRID) [PMID 28514442, 33961781]; VIPR2 (IntAct/BioGRID) [PMID 28514442, 33961781]; VIRMA (BioGRID) [PMID 29507755]; VPS11 (IntAct/BioGRID) [PMID 26463206, 26496610, 28931724, 35271311, 35831314]; VPS16 (IntAct/BioGRID) [PMID 26463206, 26496610, 35271311]; VPS18 (IntAct/BioGRID) [PMID 26496610, 28931724, 35271311, 35831314]; VPS33A (BioGRID) [PMID 29778605, 35271311, 35831314]; ZRANB1 (BioGRID) [PMID 35944360].
VPS8 is in a complex with TGFBRAP1 (IntAct/CORUM) [PMID 14681455, 23351085, 26463206, 29778605, 31092635]; VPS11 (IntAct/CORUM) [PMID 14681455, 23351085, 26463206, 29778605, 31092635]; VPS16 (IntAct/CORUM) [PMID 14681455, 23351085, 26463206, 29778605, 31092635]; VPS18 (IntAct/CORUM) [PMID 14681455, 23351085, 26463206, 29778605, 31092635]; VPS33A (IntAct/CORUM) [PMID 14681455, 23351085, 26463206, 29778605, 31092635].